Structure: MSaaaapa
Species: Caenorhabditis elegans
Database: Alliance of Genome Resources curated wild-type expression
Description: embryonic cell
Identifier: WBbt:0006349
Parent terms: is a embryonic cell

Genes expressed here (3):
- hlh-1 (Myoblast determination protein 1 homolog): (Nematoda Life Stage, in situ reporter) PMID:28238659
- egl-18 (Putative transcription factor egl-18): (Nematoda Life Stage, in situ reporter) PMID:11532911
- elt-6 (Transcription factor elt-6): (Nematoda Life Stage, in situ reporter) PMID:11532911
